Organism: Rattus norvegicus
Source: Gene Ontology annotations
Aspect: biological process
Evidence codes: IEA electronic annotation; ISO sequence orthology; ISS sequence or structural similarity

Genes annotated directly (4):
- Emp2 (epithelial membrane protein 2): involved in, ISS; ISO
- Mir138-2 (microRNA 138-2): involved in, ISO
- Flot1 (flotillin 1): involved in, IEA; ISO
- Mir138-1 (microRNA 138-1): involved in, ISO

Further genes annotated to more specific terms (7):
Cav1, Cav2, Cav3, Col6a1, Ilk, Iqgap1, Pacsin2

GO term: plasma membrane raft assembly
The aggregation, arrangement and bonding together of a set of components to form a plasma membrane raft.
Identifier: GO:0044854
Parent terms: is a membrane raft assembly; is a plasma membrane raft organization
Child terms with annotated genes: caveola assembly (8)
